Drugs and their targets in the Therapeutic Target Database (DSigDB)
Organism: Homo sapiens
Each line gives the genes, then the name.

inhibitor of ADORA1, ADORA2A, ADORA3 -> Cgs 21680
inhibitor of ADORA1, ADORA2B -> 2'-Me-tecadenoson
inhibitor of ADORA1, ADORA2B -> CHEMBL603129
inhibitor of ADORA1, ADORA2B, ADORA3 -> CHEMBL219625
inhibitor of ADORA1, ADORA3 -> CHEMBL71053
inhibitor of ADORA1, ADORA3 -> CHEMBL52735
inhibitor of ADORA1, AR -> CYPROTERONE ACETATE
inhibitor of ADORA1, PDE5A -> Cipamfylline
agonist of ADORA2A; drug s of ADORA2A -> AGN-PC-0BEORL
antagonist of ADORA2A; drug s of ADORA2A -> Vipadenant
multitarget of ADORA2A; agonist of ADORA2A; drug s of ADORA2A -> Dexefaroxan
antagonist of ADORA2A; drug s of ADORA2A -> Preladenant
antagonist of ADORA2A; drug s of ADORA2A -> UNII-9Q765ZIF8L
inhibitor of ADORA2A -> CHEMBL449108
drug s of ADORA2A -> Regadenoson
inhibitor of ADORA2A -> 8-Bromoadenine
inhibitor of ADORA2A -> 9H-Purin-6-amine, 9-butyl-
inhibitor of ADORA1, ADORA2A; antagonist of ADORA2A; drug s of ADORA2A -> Istradefylline
agonist of ADORA2A -> Lopac0_000323
inhibitor of ADORA2A -> S-Dihydroxypropyladenine
inhibitor of ADORA2A -> CHEMBL164745
inhibitor of ADORA2A -> CHEMBL448396
inhibitor of ADORA2A -> SCH-412348
agonist of ADORA2A; drug s of ADORA2A -> Sonedenoson
agonist of ADORA2A; drug s of ADORA2A -> ATL-146e
inhibitor of ADORA2A, ADORA2B -> 9-propan-2-ylpurin-6-amine
inhibitor of ADORA2A, ADORA2B -> PSB-09120
inhibitor of ADORA2A, ADORA2B -> Alloxazine
inhibitor of ADORA2B -> CHEMBL19533
inhibitor of ADORA2B -> SureCN516503
inhibitor of ADORA2B -> CHEMBL385109
inhibitor of ADORA2B -> CHEMBL489640
inhibitor of ADORA2B -> CHEMBL510288
inhibitor of ADORA2B -> CHEMBL506450
inhibitor of ADORA2B -> CHEMBL446264
inhibitor of ADORA2B -> 9-Cyclobutyladenine
inhibitor of ADORA2B -> CHEMBL407650
inhibitor of ADORA2B -> CHEMBL468370
inhibitor of ADORA2B -> CHEMBL19191
inhibitor of ADORA2B -> CHEMBL475455
